Organism: Homo sapiens
Source: DisGeNET, curated associations
Class: Neoplastic Process

Associated genes (12):
- EGFR (epidermal growth factor receptor): score 0.31; CTD; 1 papers
- CCND1 (cyclin D1): score 0.30; CTD; 1 papers
- CDKN1A (cyclin dependent kinase inhibitor 1A): score 0.30; CTD; 1 papers
- NQO1 (NAD(P)H quinone dehydrogenase 1): score 0.30; CTD; 1 papers
- ERBB2 (erb-b2 receptor tyrosine kinase 2): score 0.30; CTD; 1 papers
- HRAS (HRas proto-oncogene, GTPase): score 0.30; CTD; 1 papers
- ODC1 (ornithine decarboxylase 1): score 0.30; CTD; 1 papers
- PTGS2 (prostaglandin-endoperoxide synthase 2): score 0.30; CTD; 2 papers
- SOD2 (superoxide dismutase 2): score 0.30; CTD; 1 papers
- SPRR1A (small proline rich protein 1A): score 0.30; CTD; 1 papers
- TGFA (transforming growth factor alpha): score 0.30; CTD; 1 papers
- TGFB1 (transforming growth factor beta 1): score 0.30; CTD; 1 papers

Disease: Papillomatosis
UMLS: C0205875
